Regulator: MAX (MYC associated transcriptional regulator X) (part 1 of 2)
Species: Homo sapiens
Database: RegNetwork

Targets (5586):
AARSD1 AASDHPPT AATF ABCA1 ABCA15P ABCA17P ABCA3 ABCA7 ABCB4 ABCB6 ABCB7 ABCB8 ABCC1 ABCC4 ABCD1 ABCF1 ABCF2 ABCG1 ABCG2 ABHD1 ABHD16A ABHD17B ABHD18 ABHD6 ABL1
ABLIM3 ABR ABRACL ABT1 ABTB2 ACAA1 ACACA ACAD9 ACADSB ACAP1 ACAP2 ACAP3 ACAT1 ACBD6 ACD ACHE ACIN1 ACLY ACOT7 ACOT9 ACOX1 ACP1 ACR ACSF2 ACSL1
ACTC1 ACTG1P20 ACTL6A ACTL8 ACTMAP ACTN2 ACTR2 ACTR3B ACTR3C ACTR5 ACTRT2 ACTRT3 ACVR1B ACVR2B ACVR2B-AS1 ACY1 ACY3 ADAM10 ADAM15 ADAM19 ADAMTS16 ADAMTS17 ADAMTS19 ADAMTS3 ADAMTS6
ADAR ADAT2 ADCK1 ADCK5 ADCY3 ADD2 ADGRA3 ADGRE1 ADGRE5 ADGRF3 ADGRG1 ADGRG5 ADGRL1 ADH6 ADHFE1 ADIRF ADISSP ADK ADM ADNP ADNP2 ADORA1 ADORA2B ADPGK-AS1 ADRA2B
ADSS1 AEN AFAP1-AS1 AFDN AFF4 AFG2B AFG3L2 AFMID AFP AGAP1 AGAP11 AGAP3 AGFG2 AGL AGMAT AGPAT1 AGPAT2 AGPAT3 AGPAT5 AGT AGTRAP AHCY AHCYL2 AHNAK2 AHSA1
AIDA AIF1L AIFM2 AIG1 AIMP1 AIMP2 AIP AIRE AJM1 AK1 AK2 AK4 AK7 AKAP1 AKAP10 AKAP11 AKAP12 AKAP4 AKAP8 AKNA AKR1A1 AKR1C1 AKR1C3 AKT1S1 ALAD
ALB ALDH18A1 ALDH1A1 ALDH3A2 ALDH3B1 ALDH4A1 ALDH5A1 ALDH6A1 ALDOA ALDOC ALG1 ALG2 ALG3 ALG6 ALKAL2 ALKBH2 ALKBH3-AS1 ALKBH8 ALOX12-AS1 ALOX15B ALOXE3 ALX1 AMD1 AMDHD1 AMDHD2
AMER1 AMIGO1 AMIGO3 AMMECR1 AMMECR1L AMN AMN1 AMPD2 AMPD3 ANAPC13 ANAPC7 ANG ANGEL1 ANGPT1 ANGPTL4 ANK1 ANKHD1 ANKHD1-EIF4EBP3 ANKIB1 ANKMY1 ANKRA2 ANKRD11 ANKRD12 ANKRD13A ANKRD13B
ANKRD13D ANKRD17 ANKRD27 ANKRD28 ANKRD29 ANKRD30BL ANKRD31 ANKRD34A ANKRD37 ANKRD40 ANKRD42 ANKRD45 ANKRD49 ANKS3 ANKZF1 ANLN ANO3 ANO8 ANOS1 ANP32A ANP32B ANTKMT ANXA2R ANXA4 ANXA6
AOC3 AP1G2 AP1S1 AP1S2 AP2B1 AP2M1 AP3M1 AP3M2 AP3S1 AP4B1 AP4E1 AP4M1 AP5Z1 APBB3 APEH APEX1 APIP APOA5 APOBR APOC1 APOC2 APOE APOH APRT AQP2
AQP3 AQP5 ARAP1 ARF1 ARF4 ARF6 ARFGAP3 ARFGEF2 ARHGAP12 ARHGAP15 ARHGAP20 ARHGAP22 ARHGAP24 ARHGAP26 ARHGAP27 ARHGAP45 ARHGDIA ARHGEF10 ARHGEF16 ARHGEF3-AS1 ARID1A ARID3A ARIH1 ARIH2 ARIH2OS
ARK2C ARL1 ARL11 ARL14EP ARL15 ARL16 ARL2 ARL2-SNX15 ARL3 ARL4A ARL5B ARL6IP4 ARLN ARMC1 ARMC12 ARMC5 ARMC6 ARMCX6 ARMH3 ARPC5 ARPC5L ARRB2 ARRDC2 ARRDC4 ARSA
ARSG ARSK ART1 ART5 ARX ASAH1 ASAP3 ASB13 ASB14 ASB2 ASB6 ASB7 ASGR1 ASGR2 ASIC4 ASL ASPH ASPHD1 ASPSCR1 ASS1 ASXL1 ATAD3A ATAD3B ATF4 ATF6
ATF7 ATF7IP ATF7IP2 ATG12 ATG14 ATG3 ATG4B ATG5 ATG9B ATIC ATL3 ATOH7 ATOSA ATOSB ATP13A2 ATP13A3-DT ATP13A4 ATP1A1 ATP1B1 ATP1B3 ATP2A1-AS1 ATP2B1-AS1 ATP5F1A ATP5IF1 ATP5MC1
ATP5MJ ATP5PB ATP6V0B ATP6V0D1 ATP6V0E1 ATP6V0E2 ATP6V0E2-AS1 ATP6V1A ATP6V1C1 ATP6V1E1 ATP6V1F ATP6V1G1 ATP6V1H ATP7A ATP8B1 ATP9B ATPAF1 ATPAF2 ATPSCKMT ATRAID ATXN3 ATXN7L2 ATXN7L3 AUP1 AURKAP1
AURKC AVEN AVP AXIN1 B3GALNT2 B3GALT2 B3GALT6 B3GAT3 B3GNT2 B4GALNT4 B4GALT1 B4GALT2 B4GALT5 B9D2 BACC1 BACH1 BACH2 BAG1 BAG4 BAG6 BARHL1 BASP1 BATF BATF2 BATF3
BAX BAZ1A BBC3 BBS5 BBS9 BCAP31 BCAR3 BCAS3 BCAT1 BCDIN3D BCKDHA BCKDK BCL11B BCL2 BCL2L1 BCL2L2 BCL2L2-PABPN1 BCL6 BCL7B BCL7C BCL9L BCLAF1 BCOR BCR BCS1L
BDKRB1 BDNF BEND3 BEND6 BEST3 BEX2 BEX4 BFSP1 BHLHA15 BHLHE23 BHLHE40 BHLHE41 BICD2 BID BIN1 BIRC2 BIRC5 BIRC7 BIVM BKGD BLCAP BLMH BLOC1S1 BLOC1S1-RDH5 BLOC1S3
BLOC1S5 BLOC1S5-TXNDC5 BLVRB BMI1 BMP2K BMP4 BMPR1A BNIP3 BNIP3L BNIP5 BOD1 BOK-AS1 BOLA1 BOLA2 BOLA2B BOLA3-DT BOP1 BORCS6 BPIFB2 BPNT1 BPTF BRCA1 BRCA2 BRD2 BRD7
BRD9 BRI3BP BRICD5 BRIX1 BROX BRS3 BRSK1 BRWD1 BSDC1 BSG BST2 BTBD10 BTBD19 BTBD7 BTF3L4 BTG1 BTN3A2 BUB3 BUD23 BUD31 BYSL BZW1 BZW2 C10orf143 C10orf53
C10orf71 C10orf88 C11orf24 C11orf68 C12orf43 C14orf93 C15orf40 C15orf61 C16orf54 C17orf107 C19orf25 C19orf44 C19orf47 C19orf48P C19orf73 C1orf122 C1orf198 C1orf216 C1orf226 C1QC C1QTNF1-AS1 C1QTNF12 C1QTNF2 C1R C1S
C2 C21orf58 C21orf91 C21orf91-OT1 C22orf23 C22orf46P C2CD2 C2CD2L C2CD4B C2orf76 C3 C3orf80 C4A C4B C4B_2 C4orf33 C5AR2 C6orf120 C6orf52 C6orf62 C7orf25 C7orf57 C8G C8orf58 C9orf40
C9orf43 C9orf78 C9orf85 CA5A CABLES1 CACNA1G CACNA1H CACNA2D4 CACNB1 CACNG1 CACUL1 CAD CADPS2 CAGE1 CAHM CALB2 CALCB CAMK2G CAMK2N2 CAMK4 CAMKK1 CAMKK2 CAMKMT CAMKV CAMP
CAMSAP1 CAMTA1 CAMTA2 CAND1 CANX CAPG CAPN10 CAPN15 CAPN2 CAPN7 CAPNS1 CARD14 CARD16 CARD6 CARD9 CARMN CARS2 CASC2 CASK CASP14 CASP5 CASP7 CASP8 CASP9 CAST
CASTOR1 CATSPERD CATSPERZ CAVIN4 CBARP CBLN1 CBR1 CBS CBX3 CBX3P2 CBX5 CBX6 CBX8 CC2D1A CC2D1B CCAR1 CCDC106 CCDC116 CCDC12 CCDC121 CCDC124 CCDC126 CCDC137 CCDC169 CCDC169-SOHLH2
CCDC174 CCDC177 CCDC183 CCDC183-AS1 CCDC186 CCDC188 CCDC190 CCDC191 CCDC24 CCDC32 CCDC34 CCDC38 CCDC47 CCDC51 CCDC57 CCDC6 CCDC61 CCDC71 CCDC78 CCDC8 CCDC85C CCDC86 CCDC88B CCDC88C CCDC9
CCDC97 CCK CCL14 CCL22 CCL25 CCL5 CCN3 CCNB1 CCNB1IP1 CCND1 CCND2 CCND3 CCNE1 CCNE2 CCNG2 CCNJ CCNL1 CCNL2 CCNT1 CCNT2 CCNT2-AS1 CCNYL1 CCR4 CCR7 CCT7
CCZ1 CCZ1B CCZ1P-OR7E38P CD164 CD19 CD248 CD27-AS1 CD2BP2 CD300A CD320 CD37 CD38 CD4 CD55 CD63 CD7 CD70 CD72 CD79A CD79B CD82 CDC16 CDC34 CDC37 CDC42
CDC42SE2 CDC45 CDC73 CDCA4 CDCA8 CDH11 CDH15 CDH23 CDH24 CDIN1 CDIP1 CDIPT CDK10 CDK15 CDK2 CDK20 CDK4 CDK5 CDK5R1 CDK5RAP2 CDK6 CDK7 CDK8 CDKL1 CDKL3
CDKN1B CDKN2C CDKN2D CDR2 CDSN CDV3 CDYL CEACAM1 CEACAM21 CEACAM5 CEBPA CEBPA-DT CEBPB CEBPZ CECR2 CELF1 CELSR2 CELSR3 CEMIP CENPBD1P CENPBD2P CENPE CENPF CENPK CENPL
CENPM CENPP CENPS CENPS-CORT CENPU CENPV CEP120 CEP131 CEP152 CEP162 CEP164 CEP20 CEP41 CEP57 CEP63 CEP70 CEP83 CEP83-DT CEP85 CEP85L CEP89 CEP95 CERK CERS1 CERS6
CES2 CFAP144 CFAP210 CFAP251 CFAP410 CFAP57 CFAP58 CFAP68 CFAP69 CFAP97 CFAP97D1 CFLAR CGAS CGREF1 CHAC2 CHAF1A CHAT CHCHD10 CHCHD2 CHCHD4 CHCHD6 CHCHD7 CHD1 CHD3 CHD4
CHD9 CHERP CHI3L1 CHIC1 CHIC2 CHKB CHKB-CPT1B CHML CHMP1A CHMP4A CHMP5 CHORDC1 CHP1 CHPT1 CHRM1 CHRNA9 CHRNE CHSY1 CHTF18 CHTF8 CHUK CIAO2A CIART CIC CIDECP1
CIPC CIRBP CIRBP-AS1 CISD2 CITED2 CITED4 CIZ1 CKB CKLF CKLF-CMTM1 CKMT1A CKMT1B CKS1B CKS2 CLCF1 CLCN2 CLCN4 CLCN6 CLCN7 CLDN14 CLDN18 CLDN23 CLDN4 CLDN5 CLDN7
CLEC17A CLHC1 CLIC1 CLIC4 CLINT1 CLIP3 CLK2 CLN3 CLN5 CLN6 CLN8 CLNS1A CLPP CLTC CLUH CMC1 CMIP CMSS1 CMTR2 CNBP CNDP2 CNIH1 CNNM1 CNNM2 CNNM4
CNOT1 CNOT4 CNPPD1 CNPY1 CNPY2 CNPY3 CNRIP1 CNST CNTLN COA7 COL18A1 COL18A1-AS1 COL20A1 COL25A1 COL4A2 COL6A1 COL9A1 COL9A3 COLEC11 COMMD10 COMMD3 COMMD3-BMI1 COMMD4 COMMD6 COMMD8
COMMD9 COMT COMTD1 COPB2 COPRS COPS7A COPS7B COPZ1 COQ4 COQ6 COQ8A CORO1A CORO1B CORO1C CORO2A COTL1 COX10 COX10-DT COX20 COX6A2 COX8A COXFA4 COXFA4L2 CPA4 CPEB1
CPEB1-AS1 CPEB4 CPLANE1 CPLX3 CPN2 CPNE3 CPNE6 CPNE7 CPNE8 CPSF3 CPT1B CPVL CR2 CRABP1 CRABP2 CRACR2A CRACR2B CRCP CRCT1 CREB3L4 CREB5 CREBRF CREM CRKL CRLF1
CRLS1 CRMP1 CRTC1 CRTC2 CRY1 CSAD CSDE1 CSF1 CSF1R CSF2RA CSNK1E CSNK1G2 CSNK2A1 CSPG4P1Y CSTB CSTF1 CSTF3 CT45A6 CTBP1 CTBP2 CTC1 CTCFL CTF1 CTHRC1 CTIF
CTNNA1 CTRL CTSA CTSD CTSF CTSH CTSV CTTN CTU2 CUL3 CUL4A CUL4B CUL5 CUTA CUX1 CUX2 CWC27 CXCL16 CXCL2 CXCR4 CXCR5 CYB561 CYB561A3 CYB5D1 CYBA
CYBC1 CYCS CYGB CYP1B1 CYP20A1 CYP27B1 CYP2R1 CYRIB CYSLTR1 CYTH3 CYTIP CYTOR D2HGDH DAB2 DACT3 DACT3-AS1 DAGLB DALRD3 DANCR DAP3 DARS1 DARS2 DAZAP1 DAZAP2 DBI
DBIL5P DBN1 DBNDD1 DBP DCAF11 DCAF13 DCAF17 DCAF4 DCAF7 DCAKD DCLK3 DCLRE1B DCN DCPH1 DCST1-AS1 DCTN1 DCTN4 DCTN5 DCTPP1 DCUN1D2 DCUN1D5 DCXR DDB1 DDIT3 DDIT4
DDOST DDR1 DDR2 DDT DDTL DDX1 DDX11-AS1 DDX11L9 DDX18 DDX19B DDX20 DDX21 DDX31 DDX39A DDX39B DDX3X DDX42 DDX5 DDX52 DDX54 DDX56 DDX59 DEAF1 DECR1 DECR2
DEDD2 DEF6 DEFB1 DEGS1 DENND11 DENND1C DENND2D DENND4B DENND6A DENND6B DEPDC1 DEPDC7 DERL1 DERL3 DES DESI2 DFFA DGAT2 DGCR8 DGKH DGKQ DGLUCY DHCR7 DHDDS DHODH
DHPS DHRS12 DHRS2 DHRS4 DHRS4-AS1 DHRS4L1 DHX15 DHX29 DHX33 DHX34 DHX35 DHX36 DHX37 DHX40 DHX58 DHX9 DIABLO DIAPH1 DIAPH2 DICER1 DIMT1 DIO2 DIO2-AS1 DIP2B DIPK2A
DKC1 DKK3 DLC1 DLEU2 DLG1 DLG1-AS1 DLG2 DLK1 DLL3 DLL4 DLX1 DLX2 DLX4 DMAC1 DMPK DMXL1 DNA2 DNAAF1 DNAAF10 DNAAF19 DNAAF2 DNAAF5 DNAAF6 DNAAF8 DNAH14
DNAH7 DNAJA2 DNAJA3 DNAJB12 DNAJB14 DNAJB5 DNAJB9 DNAJC1 DNAJC11 DNAJC12 DNAJC16 DNAJC17 DNAJC2 DNAJC22 DNAJC25 DNAJC25-GNG10 DNAJC30 DNAJC6 DNAJC8 DNALI1 DNASE1L3 DNASE2 DNLZ DNMT3A DNPH1
DNTTIP2 DOCK10 DOCK6 DOHH DOK1 DOK7 DOLK DORIP1 DOT1L DPAGT1 DPEP1 DPF1 DPH1 DPH2 DPH5 DPM2 DPP7 DPY19L2P2 DPY19L2P3 DQX1 DRAP1 DRAXIN DRC10 DRC3 DRC4
DRC9 DSCAM DSCC1 DSCR4 DSCR8 DTYMK DUS3L DUS4L DUSP1 DUSP10 DUSP14 DUSP2 DUSP23 DUSP28 DUSP3 DUSP5 DUSP7 DUSP9 DVL1 DVL2 DYM DYNC1H1 DYNLRB2 DYNLT1 DYRK1B
DYRK2 DYRK3 DZANK1 DZIP1 E2F1 E2F3 E2F5 E2F6 E2F8 EAF2 EARS2 EBI3 EBLN3P EBNA1BP2 ECD ECE1 ECE2 ECHDC3 ECSIT EDEM3 EDN1 EEA1 EEF1A1 EEF1B2 EEF1D
EEF1E1 EEF1E1-BLOC1S5 EEF2 EEF2K EEF2KMT EFCAB10 EFCAB11 EFCAB12 EFEMP2 EFL1 EFNA1 EFNA5 EFNB1 EFNB3 EFTUD2 EGFL7 EGFLAM-AS4 EGLN2 EGLN3 EGR2 EHD4 EHMT2 EIF1AX EIF1B EIF1B-AS1
EIF2B3 EIF2B4 EIF2B5 EIF2S1 EIF3A EIF3B EIF3E EIF3F EIF3H EIF3J EIF3J-DT EIF3K EIF4A1 EIF4A3 EIF4B EIF4E EIF4E2 EIF4EBP1 EIF4EBP3 EIF4G1 EIF4H EIF5A EIF5A2 EIF6 ELAVL3
ELF4 ELK1 ELL ELOVL1 ELOVL2 ELOVL3 ELOVL4 ELOVL5 ELOVL6 ELOVL7 ELP3 ELP4 ELP6 EMC1 EMC2 EMC3 EMC9 EME1 EML2 EML2-AS1 EML4 EMP3 EMSY EN1 EN2
ENC1 ENDOD1 ENG ENKUR ENO1 ENO1-AS1 ENO3 ENOPH1 ENOX1 ENPEP ENPP2 ENPP7 ENTPD1-AS1 ENTPD6 ENTR1 EP400 EP400P1 EPAS1 EPB41 EPB41L2 EPB41L4B EPC1 EPCIP-AS1 EPHA3 EPHB2
EPM2A EPN2-IT1 EPO EPOP EPS8L1 EPS8L2 ERBB3 ERC1 ERCC6 ERCC8 ERF ERMP1 ERP29 ESCO2 ESD ESF1 ESPN ESRP1 ESRP2 ESRRA ESRRG ESYT1 ESYT2 ESYT3 ETFB
ETFRF1 ETS2 ETV1 ETV4 EVA1C EVC EVI5L EVPL EWSR1 EXD1 EXOC1 EXOC3 EXOC3-AS1 EXOC3L2 EXOSC1 EXOSC2 EXOSC5 EXOSC7 EXPH5 EXTL2 EXTL3 EYA4 EZH2 EZR F11-AS1
F2RL3 F3 FAABTP FAAP100 FAAP20 FAAP24 FABP1 FABP3 FABP5 FABP9 FADD FADS1 FADS3 FAF1 FAF2 FAH FAHD1 FAIM FALEC FAM107B FAM111A FAM120A FAM120C FAM124B FAM131A
FAM135A FAM138A FAM138B FAM138C FAM138D FAM138E FAM138F FAM13A FAM13B FAM156A FAM156B FAM161A FAM162A FAM163A FAM168B FAM174B FAM174C FAM193B FAM216A FAM222A-AS1 FAM227B FAM228B FAM229A FAM229B FAM3C
FAM43A FAM50A FAM76A FAM76B FAM78A FAM78B FAM86B1 FAM86B2 FAM86B3P FAM86C1P FAM86C2P FAM86DP FAM86EP FAM86FP FAM86HP FAM86JP FAM90A1 FANCC FANCD2 FANCF FAR1 FARS2 FARSA FARSB FASLG
FASN FASTK FASTKD2 FAU FAXC FAXDC2 FBF1 FBL FBLL1 FBXL19 FBXL2 FBXL4 FBXL5 FBXL8 FBXO17 FBXO25 FBXO27 FBXO31 FBXO32 FBXO33 FBXO34 FBXW7 FBXW8 FCER2 FCHSD2
FCRL2 FCRL5 FDFT1 FDX2 FDXACB1 FDXR FEM1B FEM1C FEN1 FERMT1 FEZ1 FEZ2 FEZF1-AS1 FFAR1 FFAR2 FGD6 FGF11 FGF21 FGF5 FGF6 FGF8 FGF9 FGFBP3 FGFR3 FGFRL1
FGGY FGL1 FHIT FHL1 FHOD1 FIBP FIRRE FIS1 FITM2 FJX1 FKBP10 FKBP11 FKBP1AP1 FKBP2 FKBP5 FKBP7 FKBP9P1 FLAD1 FLCN FLG FLII FLJ13224 FLJ42351 FLJ42627 FLT3
FMR1 FN1 FN3K FNBP1 FNBP4 FNDC3A FNDC3B FNIP1 FOS FOSL1 FOXA2 FOXD3 FOXF1 FOXH1 FOXJ2 FOXJ3 FOXK1 FOXK2 FOXM1 FOXN3 FOXN3-AS2 FOXO3 FOXO4 FOXP1 FOXP2
FOXP4 FOXRED1 FOXRED2 FPGS FRA10AC1 FRAS1 FRAT2 FRMD8 FSAF1 FSCN2 FSD2 FSHR FTCD FTCDNL1 FTSJ1 FUBP3 FUOM FUS FUT2BP FUT3 FUT5 FUT6 FXYD1 FXYD3 FXYD4
FYB1 FYCO1 FZD7 FZD9 FZR1 G0S2 G3BP1 G6PC1 G6PC3 GAA GAB4 GABARAP GABARAPL2 GABBR1 GABPB1 GABPB1-IT1 GABRA1 GADD45B GADD45G GAGE1 GAGE12B GAGE12C GAGE12D GAGE12E GAGE12F
GAGE12G GAGE12H GAGE12I GAGE12J GAGE2A GAGE2C GAGE2D GAGE2E GAGE6 GAGE8 GAK GAL GAL3ST2 GALC GALK2 GALNS GALNT11 GALNT14 GALNT18 GALNT2 GALNT7 GALT GAMT GAPDH GAR1
GAREM2 GAS1 GAS1RR GAS5 GATA2 GATA5 GATD1 GBA1 GBF1 GBX2 GCAT GCDH GCLC GCSH GDAP2 GDF1 GDI2 GDNF GEMIN4 GEMIN5 GEMIN7 GEMIN8 GET3 GET4 GFI1
GFM1 GFM2 GFOD1 GFRA1 GGA1 GGA2 GGACT GGCT GGT1 GGTLC2 GHDC GID4 GIGYF1 GIGYF2 GIMAP2 GIN1 GINS3 GIPC1 GIT1 GIT2 GLA GLB1 GLB1L2 GLCCI1 GLDC
GLP2R GLRX GLRX2 GLRX5 GLS2 GLTPD2 GLUD1 GLUD2 GLYR1 GMEB1 GMFB GMIP GMNN GMPPA GMPPB GMPS GNA13 GNAI1 GNAI2 GNAI3 GNAL GNB1L GNB2 GNB4 GNG11
GNG12-AS1 GNG5 GNL2 GNL3 GNL3L GNPAT GNPDA1 GNPDA2 GNPNAT1 GNPTG GNS GOLGA3 GOLGA5 GOLGA8B GOLIM4 GP1BB GPALPP1 GPAM GPC2 GPCPD1 GPD1 GPN1 GPN3 GPR108 GPR132
GPR137C GPR153 GPR162 GPR176 GPR180 GPR37 GPR87 GPRASP3 GPRC5B GPRC5C GPSM2 GPSM3 GPX1 GPX2 GRAMD1A GRAMD2B GRK4 GRK6 GRM3 GRM4 GRM8 GRPEL1 GRWD1 GS1-279B7.1 GSDMD
GSE1 GSEC GSG1 GSK3A GSR GSS GSTO2 GSTP1 GSX1 GSX2 GTF2A1 GTF2B GTF2H1 GTF2H4 GTF2I GTF2IRD1 GTF3A GTF3C2 GTF3C4 GTPBP1 GTPBP10 GTPBP2 GTPBP3 GTPBP8 GTSF1L
GUCY1A2 GUF1 GUK1 GUSB GUSBP11 GYG1 GYPB GZF1 H1-10-AS1 H2AC12 H2AC15 H2AC8 H2AZ1 H2BC12 H2BC8 H3-3A H3P6 H4C1 H4C11 H4C12 H4C16 H4C2 H4C9 H6PD HACD2
HACL2 HADH HADHA HADHB HAGH HAGHL HAGLR HAMP HAP1 HAPSTR1 HAR1A HAUS7 HAVCR2 HBA1 HBA2 HBBP1 HBEGF HBG2 HBP1 HBQ1 HCFC1R1 HCFC2 HCG11 HCG17 HCG18
HCG27 HCLS1 HCN3 HDAC2 HDAC3 HDAC4 HDAC5 HDGF HDGFL2 HDHD5 HDHD5-AS1 HEATR1 HEATR3 HECTD2-AS1 HECTD3 HECW2 HELQ HELT HELZ2 HEMK2 HEPACAM HERC1 HERC3 HERC5 HERPUD1
HES1 HES2 HES3 HES4 HES6 HES7 HEXA HEXA-AS1 HEXIM1 HGH1 HGS HHEX HIF1A HIF3A HIGD2A HILPDA HINFP HIPK1 HIRA HIRIP3 HIVEP3 HK1 HLCS HLF HLTF
HMBS HMG20A HMGA1 HMGA2 HMGCS1 HMGN1 HMGN2 HMGN4 HMMR HMOX1 HMOX2 HMSD HMX3 HNF1A HNRNPA0 HNRNPA1 HNRNPA1P10 HNRNPA2B1 HNRNPA3 HNRNPAB HNRNPD HNRNPDL HNRNPF HNRNPH2 HNRNPH3
HNRNPK HNRNPL HNRNPM HNRNPR HNRNPUL1 HOGA1 HOMER2 HOOK2 HOTAIR HOTAIRM1 HOXA-AS3 HOXA1 HOXA10 HOXA10-AS HOXA10-HOXA9 HOXA11 HOXA11-AS HOXA3 HOXA4 HOXA5 HOXA7 HOXA9 HOXB-AS3 HOXB2 HOXB3
HOXB4 HOXB5 HOXB7 HOXB9 HOXC10 HOXC11 HOXC12 HOXC13 HOXC13-AS HOXC5 HOXC6 HOXC9 HOXD1 HOXD10 HOXD13 HOXD9 HP HPCA HPCAL1 HPCAL4 HPD HPDL HPN HPS1 HPS3
HPS4 HPS5 HPSE HRAS HRC HRH1 HS3ST3A1 HS3ST3B1 HSBP1L1 HSD11B1L HSD11B2 HSD17B14 HSD17B2 HSD17B7 HSD17B8 HSD3B7 HSDL1 HSF1 HSF2BP HSF4 HSP90AA1 HSP90AB1 HSP90B1 HSPA14 HSPA4
HSPA8 HSPA9 HSPB3 HSPB6 HSPB8 HSPB9 HSPBAP1 HSPBP1 HSPD1 HSPE1 HSPE1-MOB4 HSPG2 HSPH1 HTATIP2 HTATSF1 HTR1B HTR5A HTRA2 HUS1 HYAL1 HYCC1 HYMAI HYOU1 IARS1 IBA57
IBTK ICA1 ICAM1 ICAM2 ICAM4 ICAM5 ICOSLG ID2 IDH3B IFI16 IFI30 IFI44L IFIT1B IFITM2 IFITM3 IFRD1 IFRD2 IFT140 IFT38 IFT57 IFT81 IGF1R IGF2BP1 IGF2BP3 IGF2R
IGFBP1 IGFBP6 IGSF1 IGSF10 IGSF21 IGSF22 IGSF9 IKBKB IKBKG IKZF3 IKZF5 IL11RA IL12RB1 IL13RA1 IL13RA2 IL15RA IL16 IL18 IL1RN IL27 IL2RG IL34 IL40 IL4I1 IL7R
ILF3 ILF3-DT ILK IMMP2L IMMT IMP3 IMP4 IMPA2 IMPACT IMPDH1 IMPDH2 INA INF2 ING3 ING5 INHBC INHBE INKA2 INKA2-AS1 INO80 INO80E INPP5A INPPL1 INSIG1 INSIG2
INSM1 INSR INSYN1 INTS1 INTS3 INTS4P2 INTS6 INTU IP6K1 IPMK IPO13 IPO4 IPO7 IQCH-AS1 IQSEC2 IRAG2 IRAK4 IRF2 IRF2BP1 IRF2BP2 IRF4 IRF5 IRF8 IRF9 IRS2
IRS4 IRX4 ISG20 ISG20L2 ISM2 ISOC1 ISOC2 ISYNA1 ITCH ITFG2 ITGA5 ITGA7 ITGAL ITGB1 ITGB1BP1 ITGBL1 ITIH2 ITPA ITPK1-AS1 ITPR1 ITPRIPL1 ITPRIPL2 IVL IVNS1ABP IZUMO1
JADE2 JAKMIP1 JAML JKAMP JMJD6 JMJD8 JOSD1 JOSD2 JPH1 JPT2 JUNB JUND JUP KANK2 KANSL1 KANSL1-AS1 KANSL1L KANSL2 KASH5 KAT14 KAT5 KAT6A KAT6B KATNB1 KAZN
KBTBD3 KBTBD8 KCMF1 KCNAB2 KCNC3 KCND1 KCNE4 KCNG1 KCNH1 KCNH2 KCNH4 KCNJ14 KCNJ16 KCNJ2 KCNJ3 KCNK15 KCNK5 KCNN1 KCNN3 KCNN4 KCNQ5 KCTD15 KCTD16 KCTD5 KCTD9
KDELR2 KDM3A KDM4B KDM4C KDM6A KDM6B KDM7A KEAP1 KGD4 KHDRBS1 KHK KHNYN KHSRP KIAA0232 KIAA0513 KIAA0586 KIAA0825 KIAA0930 KIAA2013 KICS2 KIDINS220 KIF11 KIF16B KIF17 KIF23
KIF26A KIF26B KIF2A KIF3B KIFC2 KIFC3 KIRREL2 KIRREL3-AS3 KLF1 KLF10 KLF11 KLF13 KLF15 KLF16 KLF3 KLF4 KLF9 KLHDC10 KLHDC2 KLHDC4 KLHDC8B KLHL12 KLHL21 KLHL22 KLHL23
KLHL28 KLHL35 KLHL5 KLHL8 KLK15 KLK8 KMO KMT2A KPNA3 KPNA4 KPNA6 KPNB1 KREMEN2 KRI1 KRIT1 KRT17 KRT36 KRT5 KRTAP4-8 KRTCAP2 KRTDAP KSR2 KTN1 KTN1-AS1 KYNU
L3HYPDH LACTB2 LAG3 LAMA4 LAMA5 LAMC1 LAMP1 LAMTOR1 LAMTOR2 LAMTOR4 LAMTOR5 LAP3 LAPTM4B LARP4 LASP1NB LAT LATS2 LBH LBHD1 LCLAT1 LCMT1 LCN12 LCN15 LCORL LDB2
LDHA LDHB LDLRAD3 LEF1 LEF1-AS1 LEMD2 LEMD3 LENG9 LETM2 LFNG LGALS7 LGALS7B LGALS8 LGR5 LHFPL2 LHX3 LHX6 LIG3 LIMA1 LIMD1 LIMD1-AS1 LIMS1 LIMS3 LIMS3-LOC440895 LIMS4
LIN28B LIN52 LIN54 LIN7B LINC-PINT LINC00028 LINC00114 LINC00235 LINC00303 LINC00319 LINC00324 LINC00426 LINC00471 LINC00473 LINC00487 LINC00494 LINC00499 LINC00570 LINC00589 LINC00630 LINC00652 LINC00689 LINC00701 LINC00839 LINC00847
LINC00863 LINC00885 LINC00887 LINC00900 LINC00910 LINC00921 LINC00941 LINC00957 LINC00958 LINC00963 LINC01003 LINC01011 LINC01089 LINC01106 LINC01123 LINC01126 LINC01270 LINC01278 LINC01465 LINC01551 LINC01623 LINC01816 LINC01881 LINC02226 LINC02381
LINC02396 LINC02593 LINC02874 LINC02913 LINC03033 LINC03042 LINGO1 LINGO3 LINS1 LIPC LITATS1 LMAN2 LMBR1 LMBRD1 LMF1 LMLN LMNA LMNB1 LMNB2 LNPK LNX1 LNX1-AS2 LOC100129917 LOC100130691 LOC100131496
LOC100131635 LOC100132078 LOC100268168 LOC100270804 LOC100272217 LOC100287015 LOC100287036 LOC100287042 LOC100288846 LOC100289230 LOC100289361 LOC100506023 LOC100506178 LOC100506384 LOC100506730 LOC100506990 LOC100507377 LOC100507557 LOC145845 LOC153684 LOC171391 LOC256880 LOC283214 LOC283710 LOC283922
LOC284798 LOC339529 LOC388242 LOC389765 LOC391322 LOC400684 LOC401557 LOC440028 LOC440040 LOC441601 LOC554206 LOC606724 LOC613038 LOC642361 LOC643339 LOC646762 LOC652276 LOC728752 LOC730668 LONP1 LOXL1 LPCAT1 LPCAT3 LPCAT4 LPIN1
LPIN2 LPP-AS2 LPXN LRFN2 LRFN4 LRG1 LRIG3 LRP2 LRP3 LRP4-AS1 LRPPRC LRRC14B LRRC3 LRRC3-DT LRRC32 LRRC34 LRRC37A3 LRRC41 LRRC45 LRRC47 LRRC56 LRRC58 LRRC59 LRRC61 LRRC8B
LRRC8D LRRTM1 LSM1 LSM10 LSM11 LSM12 LSM14A LSR LSS LTAP1 LTBP4 LTBR LTK LTO1 LUC7L3 LUZP1 LY6E LY6G5C LY6G6C LY6G6E LY6G6F LY86 LY9 LYAR LYL1
LYPD1 LYPD6B LYRM7 LYSMD2 LYZ LZTFL1 LZTR1 LZTS2 M6PR MAB21L1 MACROD1 MAD1L1 MADD MAEL MAF1 MAFA MAFF MAFG MAFK MAGEA9 MAGEC2 MAL2 MAMDC4 MAMSTR MAN1B1
MAN1B1-DT MAN1C1 MAN2A2 MAN2C1 MANEAL MAP1LC3B MAP1S MAP2K3 MAP2K4P1 MAP2K5 MAP2K6 MAP2K7 MAP3K10 MAP3K21 MAP4K1 MAP4K3 MAP4K3-DT MAP7 MAP7D1 MAP9 MAPK1 MAPK11 MAPK12 MAPK13 MAPK14
MAPK3 MAPK6 MAPK8IP2 MAPKAPK3 MAPRE1 MAPRE2 MAPT MAPT-IT1 MARCHF8 MARCHF9 MARCKSL1 MARS1 MARVELD2 MAS1 MAST2 MAT2A MATCAP2 MATK MATR3 MAX MBD1 MBD5 MBD6 MBLAC2 MBNL1
MBNL3 MBTD1 MBTPS1 MBTPS2 MC1R MCCC1 MCCC2 MCEE MCFD2 MCHR1 MCIDAS MCM2 MCM3 MCM7 MCM8 MCM9 MCOLN1 MCPH1 MCRIP1 MCRIP2 MCUR1 MDC1 MDH1B MDH2 MDM2
MDN1 ME2 ME3 MECOM MECP2 MECR MED11 MED13 MED20 MED26 MED28 MED31 MEF2A MEF2D MEGF8 MEGF9 MEIOB MEIOSIN MELTF-AS1 MEN1 MEOX1 MEPCE MESD MEST MET
METAP1D METTL1 METTL17 METTL21A METTL23 METTL25B METTL26 METTL3 METTL4 METTL8 MEX3A MEX3C MEX3D MFAP1 MFAP3L MFF MFHAS1 MFN2 MFNG MFSD1 MFSD11 MFSD12 MFSD2A MGA MGAT1
MGC12916 MGLL MGME1 MGST2 MGST3 MIA2 MIB2 MICA MICAL2 MICALL1 MICOS10 MICOS10-NBL1 MICOS13 MICU1 MID1IP1 MIER2 MIF MIF4GD MIIP MILIP MIMS1 MINDY2 MINK1 MIOX MIPOL1
MIR1181 MIR1204 MIR1205 MIR1207 MIR1224 MIR1234 MIR124-3 MIR1244-1 MIR1244-2 MIR1244-3 MIR1250 MIR1286 MIR1292 MIR1293 MIR1306 MIR132 MIR139 MIR141 MIR142 MIR1469 MIR148A MIR153-1 MIR1538 MIR17 MIR17HG
MIR181A2HG MIR18A MIR1908 MIR1915 MIR196A2 MIR19A MIR19B1 MIR200C MIR20A MIR2110 MIR212 MIR22 MIR22HG MIR23A MIR23AHG MIR24-2 MIR26A1 MIR27A MIR3064 MIR3065 MIR3127 MIR3132 MIR3136 MIR3143 MIR3153
MIR3190 MIR3191 MIR3194 MIR3199-2 MIR3202-2 MIR320A MIR330 MIR337 MIR3618 MIR3646 MIR3649 MIR3651 MIR3652 MIR365A MIR3661 MIR3675 MIR384 MIR3908 MIR3912 MIR3913-1 MIR3917 MIR4256 MIR4258 MIR4278 MIR4284
MIR4287 MIR4297 MIR4426 MIR4435-2HG MIR4441 MIR4444-1 MIR4449 MIR4458 MIR4458HG MIR4470 MIR4479 MIR4482 MIR4492 MIR4498 MIR4505 MIR4514 MIR4515 MIR451A MIR451B MIR4521 MIR4530 MIR4633 MIR4646 MIR4647 MIR4648
MIR4657 MIR4659B MIR4664 MIR4665 MIR4674 MIR4690 MIR4710 MIR4716 MIR4721 MIR4736 MIR4740 MIR4754 MIR4767 MIR4779 MIR4797 MIR4801 MIR484 MIR497HG MIR5008 MIR5047 MIR5087 MIR5088 MIR5189 MIR548AD MIR548O2
